Cowpox virus CPXV199 protein (gene: CPXV199 CDS)
Homo sapiens, Enrichr library Virus-Host PPI P-HIPSTer 2020

Set type: human proteins that interact, or are predicted to interact, with a virus or viral protein
Resource: http://phipster.org/

Genes (59):
C4BPB, TPO, NFKB1, TERF1, CFH, TARS1, STAT1, YWHAZ, CFHR2, RBL2, PSMD4, EP300, MSN, VCAM1, PFAS, CFHR5, CSMD3, YWHAE, FBLN7, CD55, SVEP1, SEZ6L, CSMD1, SUSD4, EZR,
C1S, GRB2, SRC, FN1, C2, YWHAH, RAD23B, UBC, CD46, GABBR1, UBD, CD8A, VARS1, CSMD2, RBL1, SEZ6, YWHAG, ARHGEF4, SFN, ILK, B2M, SELL, CASP3, RB1, APOH,
F13B, BAG3, CFHR4, SEZ6L2, YWHAQ, CFHR3, TERF2, YWHAB, STAT3
